Organism: Bos taurus
Source: Gene Ontology annotations
Aspect: biological process
Evidence codes: IEA electronic annotation

Genes annotated directly (1):
- WNK4 (WNK lysine deficient protein kinase 4): involved in, IEA

GO term: aldosterone secretion
The regulated release of aldosterone into the circulatory system. Aldosterone is a pregnane-based steroid hormone produced by the outer-section (zona glomerulosa) of the adrenal cortex in the adrenal gland, and acts on the distal tubules and collecting ducts of the kidney to cause the conservation of sodium, secretion of potassium, increased water retention, and increased blood pressure. The overall effect of aldosterone is to increase reabsorption of ions and water in the kidney.
Identifier: GO:0035932
Parent terms: is a organic hydroxy compound transport; is a mineralocorticoid secretion
